Organism: Homo sapiens
Source: Enrichr library Rummagene signatures
Set type: gene sets mined from supplementary tables of open-access papers
Resource: https://rummagene.com/

Labelled up (57):
AHNAK, AKAP12, AKT1S1, ARHGAP29, CAMK2G, CCNY, CHMP2B, CNOT12, DAP, DCAF5, DDX10, DSTN, EIF4G1, ESYT1, FUNDC2, HSPH1, HUWE1, KTN1, LMO7, MAP4, MARCKSL1, MAX, MYO9B, NAP1L4, NUCKS1,
PI4KB, PKN2, PKP3, PLEC, PNN, PRKAR1A, PRKRA, PSMD11, PTMA, RNF213, RNF25, SCRIB, SEC22B, SEC31A, SEPTIN9, SGPP1, SIPA1L1, SKIC2, SLC38A1, STK10, SYAP1, TAGLN2, TJAP1, TJP1, TPD52L2,
TRAFD1, VAMP4, YTHDC1, ZC3HAV1, ZFYVE19, ZNF185, ZYX

Set: PMC6824562-pone.0224148.s009.xlsx-PC3 UP-GeneNames
Study: PMC6824562
